ZNF783 (zinc finger protein 783)
Homo sapiens, ChEA3 tissue library, lymphatic

Content: genes co-expressed with the factor in samples of this tissue

Co-expressed genes (300):
KMT2B ARHGEF1 TUBGCP6 DENND4B LENG8 TNK2 MLLT6 DCAF15 FCHSD1 NSUN5P1 RASAL3 IKBKB STAT6 MAPK8IP3 PLXNA3 GIGYF1 DNHD1 SBF1 NLRC5 SF1 FBRS MAP4K2 ZNF276 CARMIL2 ANKRD13D
LRCH4 DNM2 ATP13A1 CCDC88B ARHGAP45 TRIM11 BRD9 CAPN10 BICRA SNRNP70 CSNK1G2 NLRP1 NISCH PPP6R1 HCG4P11 ZNF707 KLHDC4 MAP3K14 REXO1 JADE2 FBRSL1 SIN3B INO80E DDX51 POLM
MAP3K10 FZR1 PHRF1 MAU2 IRF3 RNF31 HDAC10 TMC8 RNF44 CARS2 JMJD7-PLA2G4B AKAP17A ACIN1 TYSND1 PARP12 FBXO41 CYTH1 PCNX3 PRKD2 LEMD2 FHIP2B CMTR1 PARVG RASGRP2 USP19
AHSA2P SLC12A9 SH2B1 TSC22D4 CBX7 ATP2A3 INPP5E ABHD16B KCNAB3 TATDN2 SYTL1 TMEM86B PRSS53 ASXL1 CELF1 RP11-274B21.4 SAFB2 PPP6R2 RAB11FIP4 PITPNM1 ZMIZ2 PCSK7 NFKB2 HPS4 SYMPK
ZNF76 STX16-NPEPL1 RAPGEF1 INPPL1 SIRT7 SFI1 RP4-816N1.8 GMEB2 DNAH1 ULK3 FLYWCH1 PAN2 GRK2 ANKMY1 ALOX12 SRRM2 ANO9 CCDC88C NBEAL2 ABCA7 PELP1 FMNL1 ZBTB40 TRIM66 ABHD17A
OGT ZNF767P LRSAM1 WASH5P LZTR1 BRF1 CACTIN C2CD2L NFATC2IP SUGP2 TEP1 PKD1P1 KHNYN CNNM3 AKNA POU6F1 TEKTIP1 MICAL1 IFFO1 WDR6 FBXO46 PRRC2B POFUT2 GRIPAP1 MRNIP
AMDHD2 PIANP CLK2 CCDC154 PRR12 BTN3A1 AC004985.12 KRABD3 SAP25 ANAPC2 SIPA1 LMF2 TAFAZZIN CC2D1B EML3 RASA4CP TRAPPC14 MINK1 MYO9B IL11RA MBD1 ATAD3B ADGRB1 TMEM259 UPF1
KDM4B ARHGAP27 RABEP2 UBAP1L CAPRIN2 EVL AKT2 CHKB-CPT1B CIC ZBTB12 DOT1L CDK11A VMAC ZNF513 STX16 DGKQ CARNS1 SIDT1 GRIN3B ACSS1 PACS1 PNMA3 RHBDF2 ZNF628 GOLGA2P5
RXRB NUP210 CAPS SETD1A LOC440461 FBXO44 TOP3B CD37 CREBZF SNAPC4 GMIP POLRMT WDR91 MIGA2 RTEL1-TNFRSF6B RAVER1 MTX3 KDM5C HEXD CTBP1 LETMD1 CCDC78 CD19 HEMK1 GTPBP6
NPIPA1 PI4KAP2 SLC35E2B FNBP4 SIDT2 PPIL2 RP11-347C12.1 KLHL17 TMC6 POLG CLASRP ILF3 STIMATE-MUSTN1 MARCHF9 CPT1B TSNARE1 UNKL RNF220 STAG3L5P ZNF274 PPP1R12C PPP1R3E ZDHHC8 MRPS25 FAM229A
MED25 CPSF7 NPIPB5 RP11-553L6.3 PRRC2A TFEB MAP4K1 CSNK1D ANKK1 PABPC1L RNPEPL1 FAM193B FAM78A RP11-2C24.9 ZC3H12D GDPD3 ZXDC DHX37 NKTR CHKB TGFB1 PCED1A CHERP EHBP1L1 TRAPPC12
SRRT RP4-800G7.3 PLCH2 QSOX2 ENGASE CSK LDB1 BRD4 SECISBP2 CDK5RAP3 OGFR WDR27 ITPR3 HLA-F POU2AF1 TRMT2B EEIG1 AKAP8L BTBD2 WASH2P PTPN23 OLFM5P SLC35H1 GRK6 CC2D1A
